# viral life cycle

Organism: Homo sapiens
Source: Harmonizome dataset GO Biological Process Annotations 2015
Set type: biological process

A set of processes which all viruses follow to ensure survival; includes attachment and entry of the virus particle, decoding of genome information, translation of viral mRNA by host ribosomes, genome replication, and assembly and release of viral particles containing the genome. (Gene Ontology, GO_0019058)

Genes (139):
RANBP2, RPLP2, NUP35, RAN, CHMP2A, RPL24, RPS9, RPL13, UBC, RPL10A, CHMP5, CHMP4C, RPL32, RPL26L1, NUP214, NUP43, VPS37A, RPS27A, RPS10, RPS2, SLC25A6, CPSF4, RPS6, NUP155, RPS27,
XPO1, RPS28, RPS19, RPL13A, VPS37C, NUP210, RPL10, RPS5, POM121, SEH1L, KPNA1, RPL22, RPL38, RPL18, NUP50, RPS29, UBB, RPL8, PDCD6IP, RPL23A, FURIN, RPL26, NUP88, RPL6, VPS37B,
RPL36, RPL12, RPS18, RPL18A, PPIA, VPS4B, NUP58, RAE1, RPL28, RPS3, RPLP0, NUP93, CHMP4A, NUP153, RPL7, RPSA, RPS20, RPS4Y1, RPL27A, RPL5, RPL34, RPL35, RPL37, VTA1, RPS12,
NUP160, RPL14, RPS17, NUP62, RPL29, UBA52, TGFB1, RPS11, RPS14, NUP98, RPL37A, RPS23, RPS21, CHMP4B, RPL31, RPL36A, RPL27, NUP37, RPS25, RPS7, AAAS, VPS28, EIF2AK2, RPL21, RPS15A,
NUP188, RPS8, NUP54, RPL35A, RPL30, NUP85, RPL15, RPL3, VPS4A, CHMP6, RPS16, RPS4X, TSG101, RPLP1, RPS15, PCSK5, VPS37D, RPL4, RPL41, NUP133, NEDD4L, RPL7A, KPNB1, NUP107, CHMP7,
TPR, RPL23, RPS24, RPL3L, RPL9, CHMP2B, RPL11, RPS3A, RPL39, RPS13, PABPN1, NUP205, NUP42, RPL19

Link: http://amigo.geneontology.org/amigo/term/GO:0019058
